Organism: Homo sapiens
Source: Enrichr library BioPlex 2017
Set type: proteins that physically interact with the named protein or belong to its complex
Resource: http://bioplex.hms.harvard.edu/

Genes (11):
YWHAZ, YWHAQ, YWHAE, YWHAB, PPP1R9A, ACTA2, CCDC102B, DAB2IP, YWHAG, YWHAH, TJP1

Gene set: CGN
